Organism: Dictyostelium discoideum
Source: Gene Ontology annotations
Aspect: molecular function
Evidence codes: IBA biological aspect of ancestor; IEA electronic annotation; ISS sequence or structural similarity

Genes annotated directly (4):
- adh5: enables, IEA; ISS; IBA
- adhfe1: enables, IEA; IBA
- alrB (aldo-keto reductase): enables, IEA
- alrC (aldo-keto reductase): enables, IEA

GO term: alcohol dehydrogenase (NAD+) activity
Catalysis of the reaction: an alcohol + NAD+ = an aldehyde or ketone + NADH + H+.
Identifier: GO:0004022
Synonyms: aldo-keto reductase (NAD) activity
Parent terms: is a alcohol dehydrogenase [NAD(P)+] activity
